# cadmium ion transmembrane transport

Organism: Gallus gallus
Source: Gene Ontology annotations
Aspect: biological process
Evidence codes: IEA electronic annotation; IGI genetic interaction

A process in which a cadmium ion is transported from one side of a membrane to the other by means of some agent such as a transporter or pore.

Genes annotated directly (3):
- SLC11A1 (solute carrier family 11 member 1): involved in, IGI with UniProtKB:P38356 PMID:17932044
- SLC11A2 (solute carrier family 11 member 2): involved in, IEA
- SLC39A8 (solute carrier family 39 member 8): involved in, IEA

Identifier: GO:0070574
Synonyms: cadmium ion membrane transport; transmembrane cadmium transport
Parent terms: is a cadmium ion transport; is a monoatomic cation transmembrane transport
